Organism: Homo sapiens
Source: Enrichr library DSigDB
Set type: genes related to a drug: targets, kinase assay hits, perturbation signatures and literature links
Resource: http://tanlab.ucdenver.edu/DSigDB/DSigDBv1.0/

Genes (31):
- CASP3 (caspase 3)
- HEBP1 (heme binding protein 1)
- ATP8A2 (ATPase phospholipid transporting 8A2)
- CBR1 (carbonyl reductase 1)
- YAP1 (Yes1 associated transcriptional regulator)
- PRDX1 (peroxiredoxin 1)
- NDUFA5 (NADH:ubiquinone oxidoreductase subunit A5)
- SLC7A1 (solute carrier family 7 member 1)
- BCL2 (BCL2 apoptosis regulator)
- CYCS (cytochrome c, somatic)
- CDT1 (chromatin licensing and DNA replication factor 1)
- ABCA1 (ATP binding cassette subfamily A member 1)
- EPHB2 (EPH receptor B2)
- AR (androgen receptor)
- ESR1 (estrogen receptor 1)
- DECR1 (2,4-dienoyl-CoA reductase 1)
- MPO (myeloperoxidase)
- RNASEH2A (ribonuclease H2 subunit A)
- TXN (thioredoxin)
- TDP1 (tyrosyl-DNA phosphodiesterase 1)
- TNF (tumor necrosis factor)
- AOX1 (aldehyde oxidase 1)
- REXO1L1P (REXO1 like 1, pseudogene)
- SLC26A1 (solute carrier family 26 member 1)
- SOD2 (superoxide dismutase 2)
- SOD1 (superoxide dismutase 1)
- ROS1 (ROS proto-oncogene 1, receptor tyrosine kinase)
- MAOB (monoamine oxidase B)
- AHR (aryl hydrocarbon receptor)
- PRDX5 (peroxiredoxin 5)
- CYP19A1 (cytochrome P450 family 19 subfamily A member 1)

Gene set: Menadione sodium bisulfite BOSS
